# SAGA-type complex

Organism: Xenopus laevis
Source: Gene Ontology annotations
Aspect: cellular component
Evidence codes: IEA electronic annotation

A histone acetyltransferase complex that acetylates nucleosomal histones H2B, H3, or H4 and is required for the expression of a subset of Pol II-transcribed genes. This complex includes the acetyltransferases GCN5/KAT2A or PCAF/KAT2B, several proteins of the ADA, SGF and SPT families, and several TBP-associate proteins (TAFs).

Genes annotated directly: part of, IEA (9):
- atxn7l3.S (ataxin 7-like 3 S homeolog)
- atxn7l3.L (ataxin 7-like 3 L homeolog)
- eny2.S (enhancer of yellow 2 homolog S homeolog)
- tada2b.S (transcriptional adaptor 2B S homeolog)
- tada2a.L (transcriptional adaptor 2A L homeolog)
- eny2.L (enhancer of yellow 2 homolog L homeolog)
- tada1.L (transcriptional adaptor 1 L homeolog)
- yeats2.L (YEATS domain containing 2 L homeolog)
- tada2b.L (transcriptional adaptor 2B L homeolog)

Further genes annotated to more specific terms (15):
- dr1.L (down-regulator of transcription 1 L homeolog)
- dr1.S (down-regulator of transcription 1 S homeolog)
- kat14.L (lysine acetyltransferase 14 L homeolog)
- sgf29.S (SAGA complex associated factor 29 S homeolog)
- supt20h.L (SPT20 homolog, SAGA complex component L homeolog)
- supt20h.S (SPT20 homolog, SAGA complex component S homeolog)
- supt3h.L (SPT3 homolog, SAGA and STAGA complex component L homeolog)
- supt7l.L (SPT7 like, STAGA complex gamma subunit)
- supt7l.S (SPT7 like, STAGA complex gamma subunit)
- taf12.L (TATA-box binding protein associated factor 12 L homeolog)
- taf12.S (TATA-box binding protein associated factor 12 S homeolog)
- taf6.L (TATA-box binding protein associated factor 6 L homeolog)
- taf6l.S (TATA-box binding protein associated factor 6 like S homeolog)
- zzz3.L (zinc finger, ZZ-type containing 3 L homeolog)
- zzz3.S (zinc finger, ZZ-type containing 3 S homeolog)

Identifier: GO:0070461
Synonyms: SAGA family complex
Parent terms: is a histone acetyltransferase complex
Child terms with annotated genes: SAGA complex (15); SLIK (SAGA-like) complex (2); ATAC complex (7)
